multidendritic dendrite
Drosophila melanogaster, Alliance of Genome Resources curated wild-type expression

Any dendrite (FBbt:00005110) that is part of some multidendritic neuron (FBbt:00005209).

Identifier: FBbt:00005211
Parent terms: is a dendrite; part of multidendritic neuron

Genes expressed here (1):
- pain (painless): (third instar larval stage, immunohistochemistry) PMID:12705873; (embryonic stage 17, RNA in situ) PMID:12705873
